Organism: Homo sapiens
Source: Enrichr library Rare Diseases GeneRIF ARCHS4 Predictions
Set type: genes associated with a disease
Resource: https://www.ncbi.nlm.nih.gov/gene/about-generif

Genes (200):
ABCD1, ABHD12, ACP2, ACP5, ADORA2A, AMPD3, ANPEP, ANXA11, ANXA5, ARHGAP31, ARPC4, ASAH1, ATP13A3, B4GALT1, BCAP31, BCL3, C1QA, C1QC, C2, CAPG, CCL2, CCL3L3, CCR5, CCRL2, CD14,
CD163, CD274, CD40, CD63, CD68, CDKN1A, CEBPB, CH507-9B2.1, CHMP4B, CLDN23, CMKLR1, COXFA4L3, CREG1, CTSA, CTSB, CTSD, CTSH, CTSL, CTSZ, CXCL16, CXCL3, CYFIP1, CYP27A1, DRAM1, DUSP5,
EHD1, EHD4, EMILIN2, ENG, EPOP, FCER1G, FCGRT, FLVCR2, FNIP2, FOLR2, FPR3, FTH1, FTL, FUCA1, FURIN, GAA, GAK, GBA1, GCH1, GM2A, GNS, GPR137B, GPR84, GRINA, GRN,
GSTO1, HEXA, HEXB, HMOX1, HNF4A, HNMT, ICAM1, IER3, IFI30, IFNGR2, IL10, IL13RA1, IL1RN, INSIG1, IRAK2, KCNK13, KCNN4, KMO, LACTB, LAMP1, LGMN, LHFPL2, LILRB4, LILRB5, MAFB,
MAN2B1, MAP2K3, MAPK13, MAPKAPK2, METRNL, MFSD1, MGAT1, MMP14, MMP19, MMP9, MOB3C, MSC, MVP, NAGLU, NECTIN2, NEURL3, NFE2L2, NFKB1, NFKB2, NFKBIE, NINJ1, NIPAL4, NOMO2, NPC1, NPC2,
NPL, NR1H3, NUCB1, OGFR, OSGIN1, P2RY6, P4HB, PFKFB3, PI4K2A, PILRA, PIM3, PKD2L1, PLA2G7, PLAUR, PLEKHM2, PLEKHO2, PLXND1, PSAP, PTPN1, PXDC1, RAB20, RAB5C, RAB7B, RASL11A, RELB,
RIPK1, RNASE1, RNF19B, RP11-295K3.1, RRBP1, S100A11, SCPEP1, SDC4, SDF4, SELENOP, SEMA6B, SIGLEC1, SIRPA, SLAMF7, SLC15A3, SLC2A6, SLC43A2, SLC49A3, SLC7A7, SNX9, SPHK1, SPSB1, SQOR, SQSTM1, SRC,
SRXN1, STAB1, SUSD6, TGOLN2, TICAM1, TJP2, TMBIM1, TMEM127, TMEM51, TNFAIP2, TNIP1, TNS3, TOM1, TPP1, TPRA1, TRAF1, TREM2, TRIM25, TRIP10, UNC93B1, USP12, VAC14, VDR, VSIG4, ZC3H12A

Set: Sialidosis type II
